Zinc finger protein GLI1 (Gli1)
Therapeutic Target Database, patented-recorded target

Gene: GLI1
Synonyms: Oncogene GLI; Glioma-associated oncogene; GLI
Function: Binds to the DNA consensus sequence 5'-GACCACCCA-3'. Regulates the transcription of specific genes during normal development. Plays a role in craniofacial development and digital development, as well as development of the central nervous system and gastrointestinal tract. Mediates SHH signaling. Plays a role in cell proliferation and differentiation via its role in SHH signaling. Acts as a transcriptional activator.

Drugs by highest clinical status
Patented: PMID26666870-Compound-16 (inhibitor); Imidazo bicyclic iminium derivative 1 (inhibitor); Imidazo bicyclic iminium derivative 2 (inhibitor); Isoflavone derivative 1 (inhibitor); Isoflavone derivative 5 (inhibitor); Isoflavone derivative 7 (inhibitor); Isoflavone derivative 8 (inhibitor); Isoflavone derivative 9 (inhibitor); Isoflavone derivative 6 (inhibitor); Isoflavone derivative 3 (inhibitor); Isoflavone derivative 2 (inhibitor); Isoflavone derivative 4 (inhibitor)
